microRNA set: pronuclear fusion (GO:0007344)
Species: Homo sapiens
Database: miEAA, GO Annotations indirect mature

microRNAs (52):
- hsa-miR-488-5p
- hsa-miR-548ay-3p
- hsa-miR-1277-5p
- hsa-miR-548aa
- hsa-miR-4714-5p
- hsa-miR-24-3p
- hsa-miR-5688
- hsa-miR-599
- hsa-miR-3664-5p
- hsa-miR-1295b-3p
- hsa-miR-4468
- hsa-miR-4670-3p
- hsa-miR-16-5p
- hsa-miR-548t-3p
- hsa-miR-6507-5p
- hsa-miR-3161
- hsa-miR-6838-5p
- hsa-miR-107
- hsa-miR-641
- hsa-miR-15a-5p
- hsa-miR-301b-5p
- hsa-miR-3617-5p
- hsa-miR-424-5p
- hsa-miR-410-3p
- hsa-miR-556-3p
- hsa-miR-301a-5p
- hsa-miR-193b-3p
- hsa-miR-7157-5p
- hsa-miR-548as-3p
- hsa-miR-4310
- hsa-miR-103a-3p
- hsa-miR-514a-5p
- hsa-miR-186-3p
- hsa-miR-4750-3p
- hsa-miR-3910
- hsa-miR-4747-3p
- hsa-miR-92a-3p
- hsa-miR-495-3p
- hsa-miR-548ap-3p
- hsa-miR-5585-5p
- hsa-miR-497-5p
- hsa-miR-205-5p
- hsa-miR-548at-3p
- hsa-miR-4256
- hsa-miR-302a-3p
- hsa-miR-2053
- hsa-miR-935
- hsa-miR-663a
- hsa-miR-195-5p
- hsa-miR-590-3p
- hsa-miR-31-5p
- hsa-miR-15b-5p
